cell-substrate junction assembly (GO:0007044)
Caenorhabditis elegans, WormEnrichr library GO Biological Process AutoRIF Predicted zscore

Set type: genes predicted for the term from their co-expression with genes already linked to it

Genes (200):
aagr-4, ace-2, acn-1, acs-5, acy-3, adt-2, alp-1, asb-2, atgp-1, atn-1, bam-2, bli-3, blmp-1, C01B10.11, C05D10.4, C14H10.3, C18B2.5, C34F6.10, cdh-1, ceh-18, clc-8, cor-1, cpna-1, cpna-2, csq-1,
ctsa-2, D2092.4, dapk-1, deb-1, dec-7, dep-1, dhcr-24, dig-1, dlk-1, dnbp-1, dpf-1, dpyd-1, dre-1, dsc-4, dyc-1, dys-1, eat-17, eef-1A.2, egl-15, egl-19, egl-44, egl-8, emb-9, eps-8, F07A11.4,
F09B12.3, F10G8.8, F13D2.1, F14B8.5, F21C10.7, F35H10.10, F36G3.1, F43B10.1, F44B9.2, F54D1.6, fbxl-4, fdgt-1, fig-1, fln-2, frm-3, fut-8, gas-1, gei-1, gldi-9, gly-6, gon-1, got-1.2, grh-1, gyg-1, haf-4,
haf-9, him-4, hlb-1, hum-4, hum-6, ifa-1, ifb-1, ifd-1, ifo-1, ifp-1, inx-13, inx-16, inx-5, itx-1, jph-1, K03B8.6, K09A9.6, ketn-1, kin-2, kin-29, klp-3, klp-4, lec-3, let-2, let-805,
lev-11, lgx-1, lim-9, maph-1.1, mca-2, mca-3, mct-4, mig-6, mlc-1, mrp-1, mua-6, mup-2, mup-4, mxt-1, myo-3, myrf-1, ncx-1, ncx-2, nep-17, nep-2, nep-22, nhl-1, nhr-41, nkb-3, nrfl-1,
oac-46, pan-1, pat-12, pat-2, pat-4, pcp-3, pes-7, pqn-35, prmn-1, ptc-3, ptp-1, ptr-14, R09H10.5, rig-6, sdha-1, set-30, shn-1, slo-1, sma-5, smp-2, soc-2, sorb-1, spv-1, T04B8.5, T12D8.9,
T19D12.1, T21B6.3, T23E7.2, T23F2.2, tag-278, tag-343, tax-6, test-1, tln-1, tmc-2, tmem-24, tns-1, trak-1, tric-1B.1, tsp-14, tub-2, twk-8, ucr-2.2, uig-1, unc-112, unc-15, unc-22, unc-36, unc-44, unc-52,
unc-53, unc-54, unc-68, unc-70, unc-82, unc-83, unc-89, vab-10, vab-19, vha-11, vha-12, vha-15, vha-20, vha-5, W05F2.4, wdr-62, Y16B4A.2, Y45F10B.13, Y54F10AM.8, Y65B4BL.1, ZC190.4, zfh-2, zig-12, zoo-1, zyx-1
